Organism: Caenorhabditis elegans
Source: Alliance of Genome Resources disease annotations
Evidence codes: IEA electronic annotation

Associated genes (7):
- fdgt-1 (Facilitated glucose transporter protein 1): marker via orthology, IEA based on SLC2A1 (Hsa)
- C35A11.4 (Major facilitator superfamily (MFS) profile domain-containing protein): marker via orthology, IEA based on SLC2A1 (Hsa)
- K08F9.1 (Major facilitator superfamily (MFS) profile domain-containing protein): marker via orthology, IEA based on SLC2A1 (Hsa)
- zmp-5 (Peptidase metallopeptidase domain-containing protein): marker via orthology, IEA based on MMP2 (Hsa)
- F13B12.2 (Major facilitator superfamily (MFS) profile domain-containing protein): marker via orthology, IEA based on SLC2A1 (Hsa)
- F53H8.3 (Major facilitator superfamily (MFS) profile domain-containing protein): marker via orthology, IEA based on SLC2A1 (Hsa)
- R09B5.11 (Facilitated glucose transporter homolog): marker via orthology, IEA based on SLC2A1 (Hsa)

Further genes annotated to more specific terms (40):
acn-1 age-1 arr-1 cat-1 ccm-3 cdc-42 cri-2 cyd-1 daf-18 egl-30 ensh-1 gana-1 gck-1 gcn-2 hif-1 ifa-1 ifa-3 K03B8.6 kri-1 lem-2 let-60 let-756 let-805 lin-12 mec-6
mrck-1 poml-2 poml-3 poml-4 R151.1 sars-1 sma-2 sma-6 ver-1 ver-3 ver-4 vhl-1 zmp-2 zmp-3 zmp-6

Disease: hemangioma
A cardiovascular organ benign neoplasm that has material basis in endothelial cells that line blood vessels and is characterized by increased number of normal or abnormal vessels filled with blood.
Identifier: DOID:255
Synonyms: angioma; chorangioma; chorangiomas; hemangiomas
Parent terms: is a cell type benign neoplasm; is a cardiovascular organ benign neoplasm; is a Vascular Tissue Neoplasms
Child terms with annotated genes: Cowden syndrome 1 (1); Sturge-Weber syndrome (4); arteriovenous malformation (22); capillary hemangioma (17); skin hemangioma (1); cavernous hemangioma (15); central nervous system hemangioma (15); hemangioblastoma (7)
